Disease: autosomal dominant nonsyndromic deafness 76
Species: Drosophila melanogaster
Database: Alliance of Genome Resources disease annotations
Description: An autosomal dominant nonsyndromic deafness characterized by progressive or nonprogressive hearing loss with variable age at onset and typically is more severe at higher frequencies that has material basis in heterozygous mutation in the PLS1 gene on chromosome 3q23.
Identifier: DOID:0112167
Synonyms: autosomal dominant deafness 76; DFNA76; HEARING LOSS, AUTOSOMAL DOMINANT 76; PLS1-RELATED CONDITION
Parent terms: is a autosomal dominant nonsyndromic deafness
Evidence codes: IEA electronic annotation

Associated genes (1):
- Fim (Fimbrin): implicated via orthology, IEA based on PLS1 (Hsa)
